Organism: Mus musculus
Source: Mouse Genome Informatics, Mammalian Phenotype annotations of single-gene genotypes

Genes whose perturbation gives this phenotype (42):
- Ank1 (ankyrin 1, erythroid): Ank1<tm1Vso>/Ank1<tm1Vso> PMID:25354526
- Ano5 (anoctamin 5): Ano5<tm1Lrk>/Ano5<tm1Lrk> PMID:26911675
- Atp2a1 (ATPase, Ca++ transporting, cardiac muscle, fast twitch 1): Atp2a1<tm1Dhm>/Atp2a1<tm1Dhm> PMID:12556521
- B9d2 (B9 protein domain 2): B9d2<tm1a(EUCOMM)Wtsi>/B9d2<tm1a(EUCOMM)Wtsi>
- Cacna1s (calcium channel, voltage-dependent, L type, alpha 1S subunit): Cacna1s<mdg>/Cacna1s<mdg> PMID:6692971; Cacna1s<mdg>/Cacna1s<mdg> PMID:7286424
- Capn3 (calpain 3): Capn3<Gt(OST141731)Lex>/Capn3<Gt(OST141731)Lex> PMID:15138196
- Chrng (cholinergic receptor, nicotinic, gamma polypeptide): Chrng<tm1Mtak>/Chrng<tm1Mtak> PMID:12101101
- Clip3 (CAP-GLY domain containing linker protein 3): Clip3<tm1.1Ics>/Clip3<tm1.1Ics> PMID:23482493
- Col13a1 (collagen, type XIII, alpha 1): Col13a1<tm3.1Pih>/Col13a1<tm3.1Pih> PMID:28369367; Col13a1<tm4.1Pih>/Col13a1<tm4.1Pih> PMID:28369367
- Col6a1 (collagen, type VI, alpha 1): Col6a1<tm1Gmb>/Col6a1<tm1Gmb> PMID:9817932; Col6a1<tm1Gmb>/Col6a1<+> PMID:9817932
- Des (desmin): Des<tm1Cba>/Des<tm1Cba> PMID:8626040
- Dmd (dystrophin, muscular dystrophy): Dmd<mdx>/Dmd<mdx> PMID:1865908; Dmd<tm1Mok>/Y PMID:9299538; Dmd<mdx-2Cv>/Dmd<mdx-2Cv> PMID:1635838; 8 more
- Dnajb4 (DnaJ heat shock protein family (Hsp40) member B4): Dnajb4<em1Sngi>/Dnajb4<em1Sngi> PMID:36512060; Dnajb4<em2Sngi>/Dnajb4<em2Sngi> PMID:36512060
- Dock1 (dedicator of cytokinesis 1): Dock1<tm1Jfco>/Dock1<tm1Jfco> PMID:18820033
- Ednrb (endothelin receptor type B): Ednrb<s-1Acrg>/Ednrb<s-9ThW> PMID:14729956; Ednrb<s-15DttMb>/Ednrb<s-15DttMb> PMID:14729956
- Fbn1 (fibrillin 1): Fbn1<tm3Rmz>/Fbn1<tm3Rmz> PMID:16407178
- Flnc (filamin C, gamma): Flnc<tm1Lmk>/Flnc<tm1Lmk> PMID:16914736
- Hadha (hydroxyacyl-CoA dehydrogenase trifunctional multienzyme complex subunit alpha): Hadha<tm1Jib>/Hadha<tm1Jib> PMID:11390422
- Hlx (H2.0-like homeobox): Hlx<tm1Rph>/Hlx<tm1Rph> PMID:8557196
- hpld: hpld/hpld PMID:11818962
- Ighmbp2 (immunoglobulin mu DNA binding protein 2): Ighmbp2<nmd-2J>/Ighmbp2<nmd-2J> PMID:15269181
- Itga7 (integrin alpha 7): Itga7<tm1Umr>/Itga7<tm1Umr> PMID:9354797; Itga7<tm1Burk>/Itga7<tm1Burk> PMID:22798625
- Klhl41 (kelch-like 41): Klhl41<tm1a(KOMP)Wtsi>/Klhl41<tm1a(KOMP)Wtsi> PMID:28826497
- Large1 (LARGE xylosyl- and glucuronyltransferase 1): Large1<vls>/Large1<vls> PMID:16111892; Large1<myd>/Large1<myd> PMID:16111892
- Lmna (lamin A): Lmna<tm1Gbon>/Lmna<tm1Gbon> PMID:15548545
- Lox (lysyl oxidase): Lox<tm1Soin>/Lox<tm1Soin> PMID:16192629
- Met (met proto-oncogene, receptor tyrosine kinase): Met<tm2Kln>/Met<tm2Kln> PMID:11430831; Met<tm1Cbm>/Met<tm1Cbm> PMID:12388344
- Morc2a (microrchidia 2A): Morc2a<em1(IMPC)Wtsi>/Morc2a<em1(IMPC)Wtsi>
- Mycbp2 (MYC binding protein 2, E3 ubiquitin protein ligase): Mycbp2<tm1.1Adia>/Mycbp2<tm1.1Adia> PMID:17901218
- Myt1 (myelin transcription factor 1): Myt1<tm1.1Ggu>/Myt1<tm1.1Ggu> PMID:17928203
- Pls3 (plastin 3 (T-isoform)): Pls3<em1Bult>/Pls3<em1Bult> PMID:37751738; Pls3<em1Bult>/Y PMID:37751738
- Robo4 (roundabout guidance receptor 4): Robo4<tm1Kzh>/Robo4<tm1Kzh> PMID:24355925
- Ryr1 (ryanodine receptor 1, skeletal muscle): Ryr1<tm1.1Dhm>/Ryr1<tm1.1Dhm> PMID:18003898
- Sgcg (sarcoglycan, gamma (dystrophin-associated glycoprotein)): Sgcg<tm1Mcn>/Sgcg<tm1Mcn> PMID:9732288; Sgcg<tm1Oza>/Sgcg<tm1Oza> PMID:12609501
- Slit3 (slit guidance ligand 3): Slit3<tm1.1Dor>/Slit3<tm1.1Dor> PMID:12702769; Slit3<tm1.1Dor>/Slit3<tm1.1Dor> PMID:24355925
- Sox7 (SRY (sex determining region Y)-box 7): Sox7<tm1.1Dsco>/Sox7<+> PMID:22723016
- Ssr2 (signal sequence receptor, beta): Ssr2<tm1b(EUCOMM)Wtsi>/Ssr2<tm1b(EUCOMM)Wtsi>
- Stac3 (SH3 and cysteine rich domain 3): Stac3<tm1a(KOMP)Wtsi>/Stac3<tm1a(KOMP)Wtsi> PMID:23818578
- Tgfb1 (transforming growth factor, beta 1): Tgfb1<tm1Doe>/Tgfb1<tm1Doe> PMID:1436033
- Ttn (titin): Ttn<tm1.1Hgra>/Ttn<tm1.1Hgra> PMID:24470489
- Zfpm2 (zinc finger protein, multitype 2): Zfpm2<lil>/Zfpm2<lil> PMID:16103912
- Zmynd11 (zinc finger, MYND domain containing 11): Zmynd11<em1(IMPC)Wtsi>/Zmynd11<em1(IMPC)Wtsi>

Further genes annotated to more specific terms (41):
- Fgfrl1 (fibroblast growth factor receptor-like 1)
- Efemp2 (epidermal growth factor-containing fibulin-like extracellular matrix protein 2)
- Wdr35 (WD repeat domain 35)
- Foxh1 (forkhead box H1)
- Chat (choline O-acetyltransferase)
- Musk (muscle, skeletal, receptor tyrosine kinase)
- Six1 (sine oculis-related homeobox 1)
- Lrp1 (low density lipoprotein receptor-related protein 1)
- Nrg1 (neuregulin 1)
- Ecel1 (endothelin converting enzyme-like 1)
- Pax3 (paired box 3)
- Myog (myogenin)
- Dnase2a (deoxyribonuclease II alpha)
- Fgf10 (fibroblast growth factor 10)
- Pbx1 (pre B cell leukemia homeobox 1)
- Hoxb4 (homeobox B4)
- b2b1528Clo
- Tnnt3 (troponin T3, skeletal, fast)
- Pax7 (paired box 7)
- Nmnat2 (nicotinamide nucleotide adenylyltransferase 2)
- Myh10 (myosin, heavy polypeptide 10, non-muscle)
- Adam19 (ADAM metallopeptidase domain 19)
- Wt1 (WT1 transcription factor)
- Kl (klotho)
- Gab1 (growth factor receptor bound protein 2-associated protein 1)
- Pdgfra (platelet derived growth factor receptor, alpha polypeptide)
- Kif7 (kinesin family member 7)
- b2b2140Clo
- Frem1 (Fras1 related extracellular matrix protein 1)
- Frem2 (Fras1 related extracellular matrix protein 2)
- Snap25 (synaptosomal-associated protein 25)
- Lmnb1 (lamin B1)
- Kbtbd13 (kelch repeat and BTB (POZ) domain containing 13)
- b2b370Clo
- Gata4 (GATA binding protein 4)
- Sh3pxd2a (SH3 and PX domains 2A)
- Fuz (fuzzy planar cell polarity protein)
- Chtop (chromatin target of PRMT1)
- Ilf3 (interleukin enhancer binding factor 3)
- Barx2 (BarH-like homeobox 2)
- Mnx1 (motor neuron and pancreas homeobox 1)

Phenotype: abnormal diaphragm morphology
any structural anomaly of the thin musculomebranous barrier that separates the abdominal and thoracic cavities; these muscles often used for breathing control
Identifier: MP:0002279
Parent terms: is a abnormal hypaxial muscle morphology
Child terms with annotated genes: thin diaphragm muscle (27); diaphragmatic hernia (32); absent diaphragm (2); thick diaphragm muscle (3); diaphragm muscle hyperplasia (1); abnormal diaphragm central tendon morphology (4); abnormal diaphragm development (13)
